# SREBF2 (sterol regulatory element binding transcription factor 2) (part 6 of 8)

Organism: Homo sapiens
Source: GTRD 20.06
Method: at least one ChIP-seq meta-cluster of the factor in the promoter, -1000 to +100 bp from the transcription start site

Bound genes, continued:
LSM4, LSM5, LSM6, LSM7, LSM8, LSP1, LSP1P1, LSR, LSS, LST1, LTA, LTA4H, LTAP1, LTB4R, LTBP3, LTBP4, LTBR, LTC4S, LTF, LTK, LTN1, LTO1, LTV1, LUC7L, LUC7L2,
LUC7L3, LUCAT1, LURAP1, LUZP1, LUZP2, LXN, LY6D, LY6E, LY6G5C, LY6K, LY6S-AS1, LY75, LY75-CD302, LY86, LY86-AS1, LY9, LY96, LYAR, LYL1, LYN, LYNX1, LYPD1, LYPD2, LYPD3, LYPD4,
LYPD5, LYPLA1, LYPLA2, LYPLAL1, LYPLAL1-DT, LYRM1, LYRM2, LYRM4, LYRM7, LYRM9, LYSET, LYSMD1, LYSMD2, LYSMD3, LYSMD4, LYST, LYZ, LYZL2, LZIC, LZTFL1, LZTR1, LZTS1, LZTS2, LZTS3, M1AP,
M6PR, MACF1, MACIR, MACO1, MACROD1, MACROD2, MACROH2A1, MACROH2A2, MAD1L1, MAD2L1, MAD2L1BP, MAD2L2, MADCAM1, MADD, MAEA, MAEL, MAF, MAF1, MAFA, MAFB, MAFF, MAFG, MAFG-AS1, MAFK, MAFTRR,
MAG, MAGEA11, MAGED1, MAGED2, MAGEF1, MAGI1, MAGI2, MAGI2-AS3, MAGI3, MAGIX, MAGOH, MAGOH-DT, MAGOHB, MAGT1, MAHAC, MAK, MAK16, MAL, MAL2, MALAT1, MALL, MALRD1, MALSU1, MALT1, MALT1-AS1,
MAMDC4, MAML1, MAML2, MAML3, MAMSTR, MAN1A1, MAN1A2, MAN1B1, MAN1B1-DT, MAN1C1, MAN2A1, MAN2A2, MAN2B1, MAN2B2, MAN2C1, MANBA, MANBAL, MANEA, MANEA-DT, MANEAL, MANF, MANSC1, MAOA, MAOB, MAP1A,
MAP1B, MAP1LC3A, MAP1LC3B, MAP1LC3B2, MAP1S, MAP2, MAP2K1, MAP2K2, MAP2K3, MAP2K4, MAP2K4P1, MAP2K5, MAP2K5-DT, MAP2K7, MAP3K1, MAP3K10, MAP3K11, MAP3K12, MAP3K13, MAP3K14, MAP3K15, MAP3K2, MAP3K2-DT, MAP3K20, MAP3K20-AS1,
MAP3K21, MAP3K3, MAP3K4, MAP3K5, MAP3K6, MAP3K7, MAP3K7CL, MAP3K8, MAP3K9, MAP3K9-DT, MAP4, MAP4K1, MAP4K1-AS1, MAP4K2, MAP4K3, MAP4K3-DT, MAP4K4, MAP4K5, MAP6, MAP7-AS1, MAP7D1, MAP7D3, MAP9, MAPDA, MAPK1,
MAPK10, MAPK11, MAPK13, MAPK14, MAPK15, MAPK1IP1L, MAPK3, MAPK4, MAPK6, MAPK6-DT, MAPK7, MAPK8, MAPK8IP1, MAPK8IP2, MAPK8IP3, MAPK9, MAPK9-DT, MAPKAP1, MAPKAPK2, MAPKAPK3, MAPKAPK5, MAPKAPK5-AS1, MAPKBP1, MAPRE1, MAPRE2,
MAPRE3, MAPT, MARCHF1, MARCHF10, MARCHF10-DT, MARCHF11, MARCHF2, MARCHF3, MARCHF4, MARCHF5, MARCHF6, MARCHF6-DT, MARCHF7, MARCHF8, MARCHF9, MARCKS, MARCOL, MARF1, MARK1, MARK2, MARK3, MARK4, MARS1, MARS2, MARVELD1,
MARVELD2, MARVELD3, MAST1, MAST2, MAST3, MAST4, MASTL, MAT1A, MAT2A, MAT2B, MATCAP1, MATCAP2, MATK, MATN1, MATN1-AS1, MATN2, MATN3, MATN4, MATR3, MAU2, MAVS, MAX, MAX-AS1, MAZ, MBD1,
MBD2, MBD3, MBD3L1, MBD4, MBD5, MBD6, MBIP, MBLAC1, MBLAC2, MBNL1, MBNL1-AS1, MBNL2, MBNL3, MBOAT1, MBOAT2, MBOAT7, MBP, MBTD1, MBTPS1, MBTPS2, MC5R, MCAM, MCAT, MCCC1, MCCC2,
MCEE, MCEMP1, MCF2, MCF2L, MCF2L2, MCFD2, MCHR1, MCHR2-AS1, MCIDAS, MCL1, MCM10, MCM2, MCM3, MCM3AP, MCM3AP-AS1, MCM4, MCM5, MCM6, MCM7, MCM8, MCM8-AS1, MCM9, MCMBP, MCMDC2, MCOLN1,
MCOLN2, MCOLN3, MCPH1, MCPH1-DT, MCRIP1, MCRIP2, MCRS1, MCTP1, MCTP2, MCTS1, MCTS2, MCU, MCUB, MCUR1, MDC1, MDFI, MDFIC, MDGA1, MDGA2, MDH1, MDH1B, MDH2, MDK, MDM2, MDM4,
MDN1, MDP1, ME1, ME3, MEA1, MEAF6, MEAK7, MECOM, MECP2, MECR, MED1, MED10, MED12, MED12L, MED13, MED13L, MED14, MED15, MED16, MED17, MED18, MED19, MED20, MED21, MED22,
MED23, MED25, MED26, MED27, MED29, MED30, MED31, MED4, MED6, MED7, MED8, MED9, MEDAG, MEF2A, MEF2C, MEF2C-AS1, MEF2C-AS2, MEF2D, MEG3, MEGF10, MEGF11, MEGF6, MEGF8, MEGF9, MEI1,
MEIG1, MEIKIN, MEIOB, MEIOC, MEIOSIN, MEIS1, MEIS2, MEIS3, MEIS3P2, MELK, MELTF, MELTF-AS1, MEMO1, MEMO1P4, MEN1, MEOX2, MEPCE, MERTK, MESD, MESP1, MESP2, MEST, MESTIT1, MET, METAP1,
METAP1D, METAP2, Metazoa_SRP, METRN, METRNL, METTL1, METTL13, METTL14, METTL14-DT, METTL15, METTL16, METTL17, METTL18, METTL21A, METTL22, METTL23, METTL24, METTL25, METTL25B, METTL26, METTL2A, METTL2B, METTL3, METTL4, METTL5,
METTL6, METTL8, METTL9, MEX3A, MEX3B, MEX3C, MFAP1, MFAP2, MFAP3, MFAP4, MFF, MFF-DT, MFGE8, MFN1, MFN2, MFNG, MFSD1, MFSD11, MFSD12, MFSD2A, MFSD2B, MFSD6, MFSD6L, MFSD8, MGA,
MGAT1, MGAT2, MGAT4A, MGAT4B, MGAT4C, MGAT4D, MGAT5, MGAT5B, MGC16275, MGLL, MGME1, MGMT, MGRN1, MGST1, MGST3, MHENCR, MIA2, MIA2-AS1, MIA3, MIAT, MIATNB, MIB1, MIB2, MICA, MICAL1,
MICAL2, MICAL3, MICALL1, MICALL2, MICB, MICOS10, MICOS10-DT, MICOS13, MICU2, MICU3, MID1IP1, MIDEAS, MIDEAS-AS1, MIDN, MIEF1, MIEF2, MIEN1, MIER1, MIER2, MIER3, MIF, MIF4GD, MIF4GD-DT, MIGA1, MIGA2,
MIIP, MILIP, MILR1, MIMS1, MIMS2, MIMT1, MINAR1, MINCR, MINDY1, MINDY2, MINDY2-DT, MINDY4, MINK1, MINPP1, MIOS, MIPEP, MIPEPP3, MIPOL1, MIR1-1, MIR1-1HG, MIR100HG, MIR1180, MIR1207, MIR1225, MIR1237,
MIR124-1HG, MIR124-2, MIR124-2HG, MIR1244-2, MIR1244-4, MIR1258, MIR125A, MIR1260B, MIR1284, MIR129-2, MIR1302-3, MIR132, MIR1343, MIR137HG, MIR141, MIR142HG, MIR146B, MIR1470, MIR148A, MIR149, MIR152, MIR153-1, MIR1538, MIR155HG, MIR17HG,
MIR181C, MIR181D, MIR183, MIR191, MIR1915, MIR1915HG, MIR193A, MIR193BHG, MIR196A1, MIR1976, MIR199A1, MIR200A, MIR200C, MIR202HG, MIR203A, MIR208A, MIR208B, MIR210, MIR210HG, MIR212, MIR219A1, MIR219A2HG, MIR219B, MIR223HG, MIR22HG,
MIR2355, MIR23A, MIR27A, MIR301B, MIR3074, MIR3122, MIR3124, MIR3127, MIR3131, MIR3142HG, MIR3143, MIR3147, MIR3147HG, MIR3150BHG, MIR3153, MIR3155A, MIR3165, MIR3177, MIR3178, MIR3180-4, MIR3180-5, MIR3181, MIR3183, MIR3188, MIR3190,
MIR3195, MIR31HG, MIR3202-2, MIR320A, MIR328, MIR339, MIR34AHG, MIR34B, MIR34C, MIR3613, MIR3619, MIR3649, MIR3659HG, MIR3661, MIR3663, MIR3665, MIR3667HG, MIR3678, MIR375, MIR378A, MIR378D2HG, MIR3913-1, MIR3925, MIR3928, MIR3936HG,
MIR3944, MIR3945, MIR3945HG, MIR425, MIR4256, MIR4258, MIR4281, MIR4285, MIR4292, MIR4294, MIR4300HG, MIR4309, MIR4310, MIR4311, MIR4314, MIR4322, MIR4323, MIR433, MIR4425, MIR4434, MIR4435-1, MIR4435-2, MIR4435-2HG, MIR4439, MIR4449,
MIR4453HG, MIR4457, MIR4458HG, MIR4466, MIR4470, MIR4477A, MIR4477B, MIR4479, MIR4482, MIR4487, MIR4497, MIR449C, MIR4500HG, MIR4508, MIR4512, MIR4515, MIR4521, MIR4522, MIR4525, MIR4526, MIR4530, MIR4537, MIR4540, MIR455, MIR4632,
MIR4634, MIR4638, MIR4641, MIR4645, MIR4655, MIR4656, MIR4664, MIR4665, MIR4674, MIR4688, MIR4690, MIR4695, MIR4710, MIR4717, MIR4727, MIR4729, MIR4733, MIR4734, MIR4736, MIR4748, MIR4754, MIR4757, MIR4999, MIR5008, MIR5009,
MIR503, MIR5087, MIR5088, MIR5091, MIR5093, MIR5094, MIR511, MIR5188, MIR5189, MIR5191, MIR548AA2, MIR548AL, MIR548AU, MIR548AW, MIR548H2, MIR550B1, MIR5587, MIR5588, MIR5684, MIR5689HG, MIR5695, MIR5696, MIR5698, MIR5708, MIR572,
MIR5739, MIR574, MIR5787, MIR596, MIR600HG, MIR6080, MIR6090, MIR6131, MIR615, MIR620, MIR623, MIR625, MIR638, MIR6508, MIR661, MIR662, MIR663B, MIR6720, MIR6722, MIR6729, MIR6735, MIR6737, MIR6745, MIR6749, MIR6752,
MIR6754, MIR6765, MIR6771, MIR6777, MIR6779, MIR6780B, MIR6781, MIR6784, MIR6786, MIR6790, MIR6802, MIR6803, MIR6807, MIR6815, MIR6821, MIR6825, MIR6853, MIR6859-4, MIR6860, MIR6876, MIR7-3, MIR7-3HG, MIR7155, MIR760, MIR762,
MIR762HG, MIR7845, MIR7850, MIR7974, MIR8061, MIR8077, MIR8083, MIR9-1, MIR9-1HG, MIR9-3HG, MIR933, MIR941-1, MIR941-2, MIR941-3, MIR941-4, MIR941-5, MIR96, MIR99B, MIRLET7E, MIRLET7I, MIS12, MIS18A, MIS18BP1, MISFA, MISO1,
MISP, MISP3, MITD1, MITF, MIX23, MKI67, MKKS, MKLN1, MKLN1-AS, MKNK1, MKNK2, MKRN1, MKRN2, MKRN2OS, MKS1, MKX, MLC1, MLEC, MLF1, MLF1-DT, MLF2, MLH1, MLKL, MLLT1, MLLT10,
MLLT3, MLLT6, MLPH, MLST8, MLX, MLXIP, MLXIPL, MLYCD, MMAB, MMACHC, MMADHC, MMD, MMD2, MME, MMEL1, MMGT1, MMP11, MMP14, MMP15, MMP16, MMP17, MMP2, MMP21, MMP23B, MMP24,
MMP24OS, MMP25, MMP28, MMP9, MMRN2, MMS19, MMUT, MN1, MND1, MNDA, MNMIP1, MNS1, MNT, MNX1-AS2, MOAP1, MOB1A, MOB1B, MOB2, MOB3A, MOB3B, MOB3C, MOB4, MOCOS, MOCS1, MOCS2,
MOCS2-DT, MOCS3, MOGAT1, MOK, MON1A, MON1B, MON2, MORC1, MORC2, MORC2-AS1, MORC3, MORC4, MORF4L1, MORF4L2, MORN1, MORN3, MORN4, MORN5, MOS, MOSMO, MOSPD1, MOSPD2, MOSPD3, MOV10L1, MOXD1,
MPC1, MPC2, MPDU1, MPDU1-AS1, MPDZ, MPEG1, MPG, MPHOSPH10, MPHOSPH10P1, MPHOSPH6, MPHOSPH8, MPHOSPH9, MPLKIP, MPND, MPO, MPP1, MPP2, MPP3, MPP7, MPPE1, MPPED1, MPPED2, MPRIP, MPST, MPV17,
MPV17L, MPV17L2, MPZ, MPZL1, MPZL3, MRAP, MRAP2, MRAS, MRC1, MRC2, MRE11, MREG, MRFAP1, MRFAP1L1, MRFAP1L2, MRGBP, MRGPRF, MRGPRG-AS1, MRLN, MRM1, MRM2, MRM3, MRNIP, MRNIP-DT, MROH1,
MROH2A, MROH3P, MROH5, MROH6, MROH7, MROH8, MRPL1, MRPL10, MRPL11, MRPL12, MRPL13, MRPL14, MRPL15, MRPL16, MRPL17, MRPL18, MRPL19, MRPL2, MRPL20, MRPL20-AS1, MRPL21, MRPL22, MRPL24, MRPL27, MRPL28,
MRPL3, MRPL30, MRPL32, MRPL33, MRPL34, MRPL36, MRPL37, MRPL38, MRPL39, MRPL4, MRPL40, MRPL41, MRPL42, MRPL45, MRPL46, MRPL47, MRPL48, MRPL49, MRPL50, MRPL51, MRPL52, MRPL53, MRPL55, MRPL57, MRPL58,
MRPL9, MRPS10, MRPS11, MRPS12, MRPS14, MRPS15, MRPS16, MRPS17, MRPS18A, MRPS18B, MRPS18C, MRPS21, MRPS22, MRPS23, MRPS24, MRPS25, MRPS26, MRPS27, MRPS28, MRPS30, MRPS30-DT, MRPS31, MRPS31P5, MRPS33, MRPS34,
MRPS35, MRPS5, MRPS6, MRPS7, MRPS9, MRRF, MRS2, MRTFA, MRTFB, MRTO4, MS4A14, MS4A4A, MS4A6A, MS4A7, MSANTD1, MSANTD2-AS1, MSANTD2P1, MSANTD3, MSANTD4, MSC, MSC-AS1, MSH2, MSH3, MSH5, MSH5-SAPCD1,
MSH6, MSI1, MSI2, MSL1, MSL2, MSL3, MSL3P1, MSLN, MSLNL, MSMO1, MSMP, MSN, MSR1, MSRA, MSRB1, MSRB2, MSRB3, MST1, MST1L, MST1R, MSTO1, MSX1, MT-ATP6, MT-ATP8, MT-CO1,
MT-CO2, MT-CYB, MT-ND1, MT-ND3, MT-ND4, MT-ND4L, MT-ND5, MT-ND6, MT-RNR1, MT-RNR2, MT-TD, MT-TE, MT-TF, MT-TG, MT-TH, MT-TK, MT-TL1, MT-TL2, MT-TP, MT-TR, MT-TS1, MT-TS2, MT-TT, MT-TV, MT-TW,
MT1A, MT1E, MT1F, MT1G, MT1H, MT1IP, MT1JP, MT1M, MT1X, MT2A, MT3, MTA1, MTA1-DT, MTA2, MTA3, MTAP, MTARC1, MTARC2, MTATP8P1, MTBP, MTCH1, MTCH2, MTCL1, MTCL2, MTCO2P12,
MTCO3P12, MTCP1, MTDH, MTERF1, MTERF2, MTERF3, MTERF4, MTF1, MTF2, MTFMT, MTFP1, MTFR1, MTFR1L, MTFR2, MTG1, MTG2, MTHFD1, MTHFD1L, MTHFD2, MTHFD2L, MTHFD2P1, MTHFD2P7, MTHFR, MTHFS, MTHFSD,
MTIF2, MTIF3, MTLN, MTM1, MTMR1, MTMR10, MTMR11, MTMR12, MTMR14, MTMR2, MTMR3, MTMR4, MTMR7, MTMR9, MTMR9LP, MTNAP1, MTND1P15, MTND2P28, MTND4LP11, MTNR1A, MTNR1B, MTO1, MTOR, MTPN, MTR,
MTRES1, MTREX, MTRF1, MTRF1L, MTRFR, MTRR, MTSS1, MTSS2, MTTP, MTURN, MTUS1, MTUS1-DT, MTUS2, MTX1, MTX2, MUC1, MUC12, MUC12-AS1, MUC3A, MUC4, MUC5B, MUL1, MUS81, MUTYH, MVB12A,
MVB12B, MVD, MVK, MVP, MX1, MX2, MXD1, MXD3, MXD4, MXI1, MXRA5, MXRA7, MXRA8, MYADM, MYADML, MYB, MYBBP1A, MYBL1, MYBL2, MYBPC2, MYCBP, MYCBP2, MYCBP2-AS1, MYCBPAP, MYCL,
MYCN, MYCNOS, MYD88, MYDGF, MYEF2, MYEOV, MYG1, MYH10, MYH11, MYH14, MYH7B, MYH9, MYH9-DT, MYL11, MYL12-AS1, MYL12A, MYL12B, MYL4, MYL5, MYL6, MYL6B, MYL6B-AS1, MYL9, MYLIP, MYLK,
MYLK3, MYMK, MYNN, MYO10, MYO15A, MYO15B, MYO18A, MYO18B, MYO19, MYO1B, MYO1B-AS1, MYO1C, MYO1D, MYO1E, MYO1F, MYO1G, MYO3A, MYO5A, MYO5C, MYO6, MYO7A, MYO7B, MYO9A, MYO9B, MYOCD,
MYOD1, MYOF, MYOM2, MYOM3, MYORG, MYOZ3, MYPOP, MYRF, MYRIP, MYSM1, MYZAP, MZF1, MZT1, MZT2A, MZT2B, N4BP1, N4BP2, N4BP2L1, N4BP2L2, NAA10, NAA16, NAA20, NAA25, NAA30, NAA35,
NAA38, NAA40, NAA50, NAA50P2, NAA60, NAA80, NAAA, NAALADL1, NAALADL2, NAB1, NAB1P1, NAB2, NABP1, NABP2, NACA, NACAD, NACC1, NACC2, NADK, NADK2, NADSYN1, NAE1, NAF1, NAGA, NAGK,
NAGLU, NAGPA, NAGPA-AS1, NAGS, NAIF1, NALF1, NALF2, NALT1, NAMPT, NAMPT-AS1, NAMPTP1, NANOS1, NANOS3, NANP, NANS, NAP1L1, NAP1L4, NAPA, NAPB, NAPEPLD, NAPG, NAPRT, NARF, NARF-AS2, NARS1,
NARS2, NASP, NAT1, NAT10, NAT14, NAT16, NAT9, NATD1, NAV1, NAV2, NAXD, NAXE, NAXEP1, NBAS, NBEA, NBEAL1, NBEAL2, NBN, NBPF1, NBPF11, NBPF12, NBPF19, NBPF25P, NBPF3, NBR2,
NCALD, NCAM1-AS2, NCAM2, NCAN, NCAPD2, NCAPD3, NCAPG2, NCAPH, NCAPH2, NCBP1, NCBP2, NCBP2AS2, NCBP3, NCDN, NCEH1, NCF2, NCF4, NCK1, NCK1-DT, NCK2, NCKAP1, NCKAP1L, NCKAP5-AS2, NCKAP5L, NCKIPSD,
NCLN, NCMAP, NCOA1, NCOA2, NCOA3, NCOA4, NCOA5, NCOA6, NCOA7, NCOR2, NCR3LG1, NCS1, NCSTN, NDC1, NDC80, NDE1, NDEL1, NDFIP2, NDFIP2-AS1, NDN, NDNF, NDOR1, NDRG1, NDRG2, NDRG4,
NDST1, NDST2, NDST3, NDUFA10, NDUFA11, NDUFA12, NDUFA2, NDUFA3, NDUFA5, NDUFA6, NDUFA6-DT, NDUFA7, NDUFA8, NDUFA9, NDUFAB1, NDUFAF1, NDUFAF2, NDUFAF3, NDUFAF4, NDUFAF5, NDUFAF6, NDUFAF7, NDUFAF8, NDUFB1, NDUFB10,
NDUFB11, NDUFB2, NDUFB2-AS1, NDUFB3, NDUFB4, NDUFB5, NDUFB6, NDUFB7, NDUFB9, NDUFC1, NDUFS1, NDUFS3, NDUFS4, NDUFS5, NDUFS6, NDUFS7, NDUFS8, NDUFV1, NDUFV1-DT, NDUFV2, NDUFV2-AS1, NDUFV2P1, NDUFV3, NEAT1, NEBL,
NECAB1, NECAB2, NECAB3, NECAP1, NECAP2, NECTIN1, NECTIN1-AS1, NECTIN2, NECTIN3, NEDD1, NEDD4, NEDD4L, NEDD8, NEDD8-MDP1, NEDD9, NEFH, NEFHP2, NEFL, NEFM, NEGR1, NEIL1, NEIL2, NEIL3, NEK1, NEK10,
NEK11, NEK4, NEK4P2, NEK5, NEK6, NEK7, NEK8, NEK9, NELFA, NELFB, NELFE, NELL1, NELL2, NEMF, NEMP1, NEMP2, NEMP2-DT, NENF, NEO1, NEPRO-AS1, NETO1, NETO2, NEU1, NEU2, NEU3,
NEU4, NEURL1, NEURL2, NEURL3, NEURL4, NEUROG1, NEUROG2, NEUROG2-AS1, NEUROG3, NF1, NF2, NFAM1, NFASC, NFAT5, NFATC1, NFATC2, NFATC2IP, NFATC3, NFATC4, NFE2, NFE2L1, NFE2L1-DT, NFE2L2, NFE2L3, NFIA,
NFIB, NFIC, NFIL3, NFIX, NFKB1, NFKB2, NFKBIA, NFKBIB, NFKBID, NFKBIE, NFKBIL1, NFKBIZ, NFRKB, NFS1, NFU1, NFX1, NFXL1, NFYA, NFYB, NFYC, NGDN, NGEF, NGF, NGFR, NGLY1,
NGRN, NHEJ1, NHERF1, NHERF2, NHLRC1, NHLRC2, NHLRC3, NHP2, NHS, NHSL1, NHSL3, NIBAN1, NIBAN2, NIBAN3, NICN1, NICOL1, NID1, NID2, NIF3L1, NIFK, NIFK-AS1, NIM1K, NIN, NINJ1, NINJ2,
NINJ2-AS1, NINL, NIP7, NIPA1, NIPA2, NIPAL1, NIPAL2, NIPAL4, NIPBL, NIPSNAP1, NIPSNAP2, NIPSNAP3A, NIPSNAP3B, NISCH, NIT1, NIT2, NKAIN1, NKAIN2, NKAIN3, NKAIN4, NKAPD1, NKAPL, NKD1, NKD2, NKILA,
NKIRAS1, NKIRAS2, NKPD1, NKRF, NKTR, NKX1-1, NKX2-1, NKX2-5, NKX2-8, NKX3-1, NKX3-2, NKX6-1, NKX6-2, NKX6-3, NLE1, NLGN1, NLGN2, NLGN3, NLGN4X, NLK, NLN, NLRC4, NLRC5, NLRP1, NLRP12,
NLRP14, NLRP2, NLRP3, NLRP7, NLRX1, NMD3, NME1, NME1-NME2, NME2, NME3, NME4, NME5, NME6, NME7, NME9, NMI, NMNAT1, NMNAT2, NMNAT3, NMRAL1, NMRK1, NMRK2, NMT1, NMT2, NMU,
NMUR1, NNAT, NNT, NOA1, NOAZFP, NOB1, NOC2L, NOC2LP1, NOC3L, NOC4L, NOCT, NOD1, NOD2, NOL10, NOL11, NOL12, NOL3, NOL4, NOL4L, NOL4L-AS1, NOL6, NOL7, NOL8, NOL9, NOLC1,
NOM1, NOMO1, NOMO2, NOMO3, NONO, NOP10, NOP14, NOP16, NOP2, NOP35P1, NOP53, NOP56, NOP58, NOP9, NOPCHAP1, NORAD, NOS1, NOS1AP, NOS3, NOSIP, NOTCH1, NOTCH2, NOTCH2NLA, NOTCH3, NOTCH4,
NOVA1, NOVA1-DT, NOVA2, NOX4, NOX5, NOXA1, NOXO1, NPAP1, NPAS1, NPAS2, NPAS3, NPAS4, NPAT, NPB, NPC1, NPC1L1, NPC2, NPDC1, NPEPPS, NPEPPSP1, NPFFR1, NPFFR2, NPHP1, NPHP3, NPHP3-ACAD11,
NPHP3-AS1, NPHP4, NPHS1, NPHS2, NPIPB2, NPL, NPLOC4, NPM1, NPM2, NPNT, NPPA, NPPA-AS1, NPPB, NPR1, NPR2, NPR3, NPRL2, NPRL3, NPTN, NPTX1, NPTX2, NPW, NPY, NPY1R, NPY2R,
NPY4R, NPY5R, NQO1, NQO1-DT, NQO2, NQO2-AS1, NR0B1, NR1D1, NR1D2, NR1H2, NR1H3, NR1I2, NR2C1, NR2C2, NR2C2AP, NR2E1, NR2F1-AS1, NR2F2, NR2F2-AS1, NR3C1, NR3C2, NR4A1, NR4A2, NR4A3, NR5A1,
NR5A2, NR6A1, NRARP, NRAS, NRAV, NRBF2, NRBP1, NRBP2, NRCAM, NRDC, NRDE2, NREP, NREPP2, NRF1, NRG1, NRG2, NRG3, NRG4, NRGN, NRIP1, NRIP3, NRIP3-DT, NRK, NRL, NRM,
NRN1, NRN1L, NRP1, NRP2, NRROS, NRSN1, NRSN2, NRSN2-AS1, NRXN1, NRXN2, NRXN3, NSA2, NSD1, NSD2, NSD3, NSDHL, NSFL1C, NSL1, NSMAF, NSMCE1, NSMCE1-DT, NSMCE2, NSMCE4A, NSMF, NSRP1,
NSUN2, NSUN3, NSUN4, NSUN5, NSUN6, NSUN7, NT5C, NT5C1A, NT5C1B, NT5C2, NT5C3A, NT5C3AP1, NT5C3B, NT5DC1, NT5DC2, NT5DC3, NT5E, NT5M, NTAN1, NTAN1P2, NTAQ1, NTF3, NTF4, NTHL1, NTM,
NTMT1, NTN5, NTNG1, NTNG2, NTPCR, NTRK1, NTRK2, NTRK3, NTSR1, NUAK2, NUB1, NUBP1, NUBP2, NUBPL, NUCB1, NUCB2, NUCKS1, NUCLEOLIN, NUDC, NUDCD1, NUDCD2, NUDCD3, NUDT1, NUDT10, NUDT11,
NUDT14, NUDT16, NUDT16-DT, NUDT16L1, NUDT16L2P, NUDT17, NUDT18, NUDT19, NUDT19P6, NUDT2, NUDT21, NUDT22, NUDT3, NUDT4, NUDT5, NUDT6, NUDT7, NUDT8, NUDT9, NUF2, NUFIP1, NUMA1, NUMA1-AS1, NUMBL, NUP107,
NUP133, NUP153, NUP155, NUP160, NUP188, NUP205, NUP210, NUP214, NUP35, NUP37, NUP42, NUP43, NUP50, NUP50-DT, NUP54, NUP58, NUP62, NUP62CL, NUP85, NUP88, NUP93, NUP93-DT, NUP98, NUPR1, NUPR2,
NUS1, NUSAP1, NUTF2, NUTM1, NUTM2A-AS1, NUTM2B-AS1, NVL, NWD2, NXF1, NXN, NXPE3, NXPH1, NXPH2, NXPH3, NXT1, NXT2, NYAP1, OAF, OARD1, OAS1, OAS2, OAS3, OASL, OASL2P, OAT,
OAZ1, OAZ2, OAZ3, OBI1, OBSCN, OBSCN-AS1, OBSL1, OCA2, OCEL1, OCIAD1, OCIAD2, OCLN, OCRL, OCSTAMP, ODAD1, ODAD2, ODAD3, ODAD4, ODC1, ODF2, ODF2L, ODR4, OFD1, OFD1P17, OGA,
OGDH, OGFOD1, OGFOD2, OGFOD3, OGFR, OGFR-AS1, OGFRL1, OGG1, OGT, OIP5, OIP5-AS1, OLA1, OLA1P2, OLFM1, OLFM2, OLFM3, OLFML2A, OLFML2B, OLIG1, OLIG2, OLMALINC, OLR1, OMA1, OMP, ONECUT1,
OOEP, OPA1, OPA3, OPCML, OPLAH, OPN3, OPRK1, OPRL1, OPTN, OR11L1, OR2W1-AS1, OR4G3P, OR6C6, OR6D1P, OR7E14P, OR7E156P, OR7E47P, OR8K4P, ORAI1, ORAI2, ORAI3, ORC1, ORC2, ORC3, ORC4,
ORC5, ORC6, ORMDL1, ORMDL2, ORMDL3, OS9, OSBP, OSBP2, OSBPL10, OSBPL11, OSBPL1A, OSBPL3, OSBPL5, OSBPL7, OSBPL8, OSBPL9, OSCAR, OSCP1, OSER1, OSER1-DT, OSGEP, OSGEPL1, OSGEPL1-AS1, OSGIN1, OSGIN2,
OSM, OSMR, OSR2, OST4, OSTC, OSTF1, OSTM1, OTOA, OTOF, OTOP1P1, OTOP2, OTOP3, OTP, OTUB1, OTUB2, OTUD1, OTUD3, OTUD4, OTUD5, OTUD6B, OTUD6B-AS1, OTUD7A, OTUD7B, OTULIN, OTULIN-DT,
OTULINL, OTX1, OTX2, OVCA2, OVOL1, OVOL1-AS1, OVOL2, OXA1L, OXA1L-DT, OXCT1, OXCT2, OXCT2P1, OXGR1, OXLD1, OXNAD1, OXR1, OXSM, OXSR1, OXTR, P2RX1, P2RX2, P2RX4, P2RX5, P2RX5-TAX1BP3, P2RX6,
P2RX7, P2RY11, P2RY2, P2RY6, P2RY8, P3H1, P3H2, P3H2-AS1, P3H3, P3H4, P3R3URF, P3R3URF-PIK3R3, P4HA1, P4HA2, P4HA3, P4HB, P4HTM, PA2G4, PAAF1, PABIR1, PABIR2, PABIR3, PABPC1, PABPC1L, PABPC1L2A,
PABPC4, PABPC4L, PABPC5, PABPN1, PACC1, PACRG, PACRGL, PACS1, PACS2, PACSIN1, PACSIN2, PACSIN3, PADI2, PAF1, PAFAH1B1, PAFAH1B2, PAFAH1B3, PAFAH2, PAG1, PAH, PAICS, PAIP1, PAIP2, PAIP2B, PAK1,
PAK1IP1, PAK2, PAK3, PAK4, PAK5, PAK6-AS1, PALB2, PALD1, PALLD, PALM, PALM2, PALM2AKAP2, PALM3, PALS1, PALS2, PAM, PAM16, PAMR1, PAN2, PAN3, PANK1, PANK1-AS1, PANK2, PANK3, PANK3P1,
PANK4, PANO1, PANX1, PANX2, PAOX, PAPLN, PAPOLA, PAPOLB, PAPSS1, PAPSS2, PAQR3, PAQR4, PAQR5-DT, PAQR8, PAQR9, PAQR9-AS1, PARAIL, PARD3, PARD6A, PARD6B, PARD6G-AS1, PARG, PARGP1, PARK7, PARL,
PARLP2, PARM1, PARN, PARP1, PARP10, PARP12, PARP14, PARP16, PARP1P1, PARP2, PARP3, PARP4, PARP6, PARP8, PARP9, PARPBP, PARS2, PARVA, PARVB, PARVG, PASK, PATJ, PATL1, PATL1-DT, PATL2,
PATZ1, PAWR, PAWRP1, PAX1, PAX2, PAX3, PAX5, PAX6, PAX7, PAX8, PAX8-AS1, PAX9, PAXBP1, PAXBP1-AS1, PAXIP1, PAXIP1-DT, PBDC1, PBLD, PBRM1, PBX1, PBX2, PBX3, PBX4, PBXIP1, PC,
PCAT19, PCBD1, PCBD2, PCBP1, PCBP1-AS1, PCBP2, PCBP3, PCBP4, PCCA, PCCB, PCDH1, PCDH10, PCDH10-DT, PCDH12, PCDH17, PCDH19, PCDH8, PCDH9, PCDHA11, PCDHAC1, PCDHB1-AS1, PCDHB2, PCDHB3, PCDHGA8, PCDHGB6,
PCDHGC3, PCDHGC4, PCED1A, PCED1CP, PCF11, PCGF1, PCGF2, PCGF3, PCGF3-AS1, PCGF3-AS2, PCGF5, PCGF6, PCHILR, PCID2, PCIF1, PCK2, PCLAF, PCLO, PCM1, PCMT1, PCMTD1, PCMTD2, PCNA, PCNP, PCNT,
PCNX1, PCNX2, PCNX3, PCNX4, PCNX4-DT, PCOLCE, PCSK1N, PCSK2, PCSK4, PCSK5, PCSK6, PCSK7, PCSK9, PCTP, PCYOX1, PCYOX1L, PCYT1A, PCYT1B, PCYT2, PDAP1, PDCD1, PDCD10, PDCD11, PDCD2, PDCD2L,
PDCD2P1, PDCD4, PDCD5, PDCD6, PDCD6IP, PDCD6IPP2, PDCD7, PDCL, PDCL3, PDE11A, PDE1B, PDE1C, PDE2A, PDE2A-AS1, PDE3A, PDE3B, PDE4A, PDE4B, PDE4C, PDE4D, PDE4D-AS1, PDE4DIP, PDE4DIPP6, PDE5A, PDE6B,
PDE6D, PDE6G, PDE7A, PDE7B, PDE8A, PDE9A, PDF, PDGFA, PDGFA-DT, PDGFB, PDGFC, PDGFD, PDGFRA, PDGFRB, PDHA1, PDHA1P1, PDHA2, PDHB, PDHX, PDIA2, PDIA3, PDIA4, PDIA5, PDIA6, PDIK1L,
PDK1, PDK2, PDK3, PDLIM1, PDLIM2, PDLIM3, PDLIM4, PDLIM5, PDLIM7, PDP1, PDP2, PDPK1, PDPN, PDPR, PDPR2P, PDS5A, PDS5B, PDSS1, PDSS2, PDX1, PDXDC1, PDXDC2P, PDXDC2P-NPIPB14P, PDXK, PDXP,
PDXP-DT, PDYN-AS1, PDZD11, PDZD2, PDZD4, PDZD7, PDZD8, PDZD9, PDZK1IP1, PDZRN4, PEA15, PEAK1, PEAK3, PEAR1, PEBP4, PECAM1, PECR, PEDS1, PEDS1-UBE2V1, PEF1, PEG10, PEG13, PEG3, PELATON, PELI1,
PELI2, PELI3, PELO-AS1, PELP1, PELP1-DT, PEMT, PENK, PENK-AS1, PEPD, PER1, PER2, PER3, PERM1, PES1, PET100, PET117, PEX1, PEX10, PEX11A, PEX11B, PEX11G, PEX12, PEX13, PEX14, PEX16,
PEX19, PEX2, PEX26, PEX3, PEX5, PEX5L, PEX6, PEX7, PFAS, PFDN2, PFDN4, PFDN4P1, PFDN5, PFKFB2, PFKFB3, PFKFB3-AS1, PFKFB4, PFKL, PFKM, PFKP, PFKP-DT, PFN1, PFN2, PFN3, PFN4,
PGAM1, PGAM1P5, PGAM4, PGAM5, PGAP1, PGAP2, PGAP4, PGAP6, PGBD1, PGBD2, PGBD4, PGBD5, PGCKA1, PGD, PGF, PGGHG, PGGT1B, PGK1, PGLS, PGLS-DT, PGLYRP1, PGM1, PGM2, PGM2L1, PGM3,
PGM5, PGM5P3-AS1, PGP, PGPEP1L, PGRMC1, PGRMC2, PGS1, PHACTR1, PHACTR2, PHACTR3, PHACTR4, PHAF1, PHB1, PHB2, PHC1, PHC2, PHC3, PHETA1, PHETA2, PHF1, PHF11, PHF12, PHF13, PHF14, PHF19,
PHF2, PHF20, PHF20L1, PHF21A, PHF23, PHF24, PHF3, PHF5A, PHF6, PHF7, PHF8, PHIP, PHKA1, PHKA2, PHKB, PHKG1, PHKG2, PHLDA1-AS1, PHLDA2, PHLDA3, PHLDB1, PHLDB2, PHLDB3, PHLPP1, PHOSPHO1,
PHOSPHO2, PHOX2A, PHPT1, PHRF1, PHTF1, PHTF2, PHYH, PHYHIP, PHYKPL, PI16, PI4K2A, PI4K2B, PI4KA, PI4KB, PIANP, PIAS1, PIAS2, PIAS3, PIAS4, PIBF1, PICALM, PICART1, PICK1, PID1, PIDD1,
PIERCE1, PIERCE2, PIEZO1, PIEZO1-AS1, PIEZO2, PIF1, PIGA, PIGB, PIGBOS1, PIGF, PIGG, PIGH, PIGL, PIGM, PIGO, PIGO-AS1, PIGP, PIGQ, PIGS, PIGT, PIGU, PIGV, PIGW, PIGX, PIGZ,
PIH1D1, PIH1D2, PIK3AP1, PIK3C2A, PIK3C2B, PIK3C3, PIK3CA, PIK3CA-DT, PIK3CB, PIK3CD, PIK3CD-AS1, PIK3CD-AS2, PIK3IP1, PIK3R1, PIK3R2, PIK3R3, PIK3R4, PIK3R5, PIK3R5-DT, PIKFYVE, PILRA, PILRB, PIM1, PIM2, PIM3,
PIMREG, PIN1, PIN1-DT, PIN4, PINK1, PINLYP, PINX1, PIP4K2A, PIP4K2B, PIP4K2C, PIP4P1, PIP4P2, PIP5K1A, PIP5K1B, PIP5K1C, PIP5KL1, PIPOX, PIR, PIRAT1, PISD, PITHD1, PITPNA, PITPNA-AS1, PITPNB, PITPNC1,
PITPNM1, PITPNM2, PITPNM3, PITRM1, PITX2, PITX3, PIWIL1, PIWIL2, PIWIL4, PIWIL4-AS1, PJA1, PJA2, PJVK, PKD1, PKD1-AS1, PKD1L1, PKD1P3, PKD1P5, PKD1P6, PKD1P6-NPIPP1, PKD2, PKD2L2, PKDCC, PKDREJ, PKHD1L1,
PKIA, PKIG, PKM, PKMYT1, PKN1, PKN2, PKN3, PKNOX1, PKNOX2, PKNOX2-DT, PKP2, PKP3, PLA2G12A, PLA2G15, PLA2G2C, PLA2G3, PLA2G4B, PLA2G4C, PLA2G4E-AS1, PLA2G6, PLA2G7, PLAA, PLAAT1, PLAAT3, PLAAT5,
PLAC8, PLAC9, PLAC9P1, PLAG1, PLAGL1, PLAGL2, PLAU, PLAUR, PLBD1, PLBD1-AS1, PLBD2, PLCB2, PLCB3, PLCB4, PLCD1, PLCD3, PLCG1, PLCH2, PLCL2, PLCXD1, PLCXD2, PLD1, PLD2, PLD3, PLD4,
PLD5, PLD6, PLEC, PLEK, PLEK2, PLEKHA1, PLEKHA2, PLEKHA3, PLEKHA4, PLEKHA5, PLEKHA6, PLEKHA7, PLEKHA8, PLEKHA8P1, PLEKHB1, PLEKHB2, PLEKHD1, PLEKHF1, PLEKHF2, PLEKHG2, PLEKHG3, PLEKHG4, PLEKHG4B, PLEKHG5, PLEKHG6,
PLEKHH1, PLEKHH3, PLEKHJ1, PLEKHM1, PLEKHM1P1, PLEKHN1, PLEKHO1, PLEKHO2, PLGRKT, PLIN1, PLIN2, PLIN3, PLIN4, PLIN5, PLK1, PLK2, PLK3, PLK4, PLK5, PLOD1, PLOD2, PLOD3, PLP2, PLPBP, PLPP1,
PLPP2, PLPP3, PLPP4, PLPP5, PLPP6, PLPPR1, PLPPR2, PLPPR3, PLPPR5, PLRG1, PLS1, PLSCR1, PLSCR2, PLSCR3, PLSCR4, PLTP, PLVAP, PLXDC1, PLXDC2, PLXNA1, PLXNA2, PLXNA3, PLXNA4, PLXNB1, PLXNB2,
PLXNB3, PLXNC1, PLXND1, PM20D1, PM20D2, PMAIP1, PMEL, PMEPA1, PMF1, PMF1-BGLAP, PMFBP1, PML, PMM1, PMP22, PMPCA, PMS1, PMS2, PMS2CL, PMS2P3, PMS2P4, PMS2P7, PMVK, PNCK, PNISR, PNKD,
PNKP, PNLDC1, PNMA1, PNMA2, PNMA5, PNMA8A, PNMA8B, PNMT, PNN, PNN-AS1, PNO1, PNP, PNPLA1, PNPLA2, PNPLA3, PNPLA5, PNPLA6, PNPLA7, PNPLA8, PNPO, PNPT1, PNRC1, PNRC1-DT, PNRC2, POC1A,
POC1B-GALNT4, PODN, PODNL1, PODXL, PODXL2, POFUT1, POFUT2, POFUT3, POFUT4, POGK, POGLUT1, POGLUT2, POGLUT3, POGZ, POLA1, POLA2, POLB, POLD1, POLD2, POLD3, POLD4, POLDIP2, POLDIP3, POLE, POLE2,
POLE3, POLE4, POLG, POLG-DT, POLG2, POLH, POLI, POLK, POLL, POLM, POLN, POLR1A, POLR1B, POLR1C, POLR1E, POLR1F, POLR1G, POLR1H, POLR1HASP, POLR2B, POLR2C, POLR2D, POLR2E, POLR2F, POLR2G,
POLR2H, POLR2I, POLR2J, POLR2J3-UPK3BL2, POLR2J4, POLR2K, POLR2M, POLR3A, POLR3B, POLR3C, POLR3D, POLR3E, POLR3F, POLR3G, POLR3GL, POLR3H, POLR3K, POLRMT, POLRMTP2, POM121, POM121C, POMC, POMGNT1, POMGNT2, POMK,
POMP, POMT1, POMT2, POMZP3, PON1, PON2, PON3, POP1, POP4, POP5, POP7, POPDC1, POPDC1-AS1, POPDC3, POR, PORCN, PORCN-DT, POT1, POTEA, POTEC, POTED, POTEE, POTEH, POU2AF1, POU2AF3,
POU2F1, POU2F2, POU2F3, POU3F1, POU3F2, POU3F3, POU4F1, POU4F2, POU4F3, POU5F1, POU6F1, PPA1, PPA2, PPAN, PPAN-P2RY11, PPARA, PPARD, PPARG, PPARGC1A, PPARGC1B, PPAT, PPATP1, PPCDC, PPCS, PPDPF,
PPEF1, PPFIA1, PPFIA2, PPFIA3, PPFIA4, PPFIBP1, PPFIBP2, PPHLN1, PPIA, PPIB, PPID, PPIE, PPIEL, PPIF, PPIG, PPIH, PPIL1, PPIL2, PPIL3, PPIL4, PPIL6, PPIP5K2, PPL, PPM1A, PPM1B,
PPM1D, PPM1E, PPM1F, PPM1G, PPM1H, PPM1J, PPM1K, PPM1K-DT, PPM1L, PPM1M, PPM1N, PPME1, PPOX, PPP1CA, PPP1CB, PPP1R10, PPP1R11, PPP1R12A, PPP1R12A-AS1, PPP1R12B, PPP1R12C, PPP1R13B, PPP1R13B-DT, PPP1R13L, PPP1R14A,
PPP1R14B, PPP1R14B-AS1, PPP1R14C, PPP1R15A, PPP1R15B, PPP1R16A, PPP1R16B, PPP1R18, PPP1R1A, PPP1R1B, PPP1R2, PPP1R21, PPP1R26P1, PPP1R26P2, PPP1R27, PPP1R2B, PPP1R35, PPP1R35-AS1, PPP1R36, PPP1R37, PPP1R3A, PPP1R3B, PPP1R3C, PPP1R3D, PPP1R3E,
PPP1R3F, PPP1R3G, PPP1R42, PPP1R7, PPP1R8, PPP1R9A, PPP1R9B, PPP2CA, PPP2CB, PPP2R1A, PPP2R1B, PPP2R2A, PPP2R2B, PPP2R2C, PPP2R2D, PPP2R3A, PPP2R3B, PPP2R3C, PPP2R5A, PPP2R5B, PPP2R5C, PPP2R5CP, PPP2R5D, PPP2R5E, PPP3CA
